AC004152.5
Homo sapiens, miEAA, NPInter precursor

microRNAs (4):
- hsa-mir-216b
- hsa-mir-6766
- hsa-mir-210
- hsa-mir-107
